Disease: AHDC1-related intellectual disability - obstructive sleep apnea - mild dysmorphism syndrome
Species: Homo sapiens
Database: GenCC gene-disease validity submissions
Identifier: MONDO:0014358

Genes (1):
- AHDC1 (AT-hook DNA binding motif containing 1): definitive (autosomal dominant, ClinGen) PMID:24791903 PMID:27148574; strong (autosomal dominant, Illumina) PMID:24791903 PMID:26350515; strong (autosomal dominant, Illumina) PMID:2479190 PMID:26350515; strong (autosomal dominant, Labcorp Genetics (formerly Invitae)) PMID:24791903 PMID:27148574; 3 more
